TAOK2 (Homo sapiens): relations recorded in curated interaction databases

TAOK2 interacts with ABITRAM (IntAct/BioGRID) [PMID 28514442, 33961781]; AIP (IntAct/BioGRID) [PMID 32707033]; ALDH18A1 (IntAct/BioGRID) [PMID 32707033]; ARB2A (IntAct/BioGRID) [PMID 32707033]; AURKC (IntAct/BioGRID) [PMID 32707033]; BCAR1 (IntAct) [PMID 28007913]; BMI1 (IntAct) [PMID 34316702]; BSCL2 (BioGRID) [PMID 33961781]; BTNL9 (BioGRID) [PMID 33961781]; C3orf52 (BioGRID) [PMID 33961781]; CD6 (BioGRID) [PMID 33961781]; CDC42 (BioGRID) [PMID 31871319]; CIC (BioGRID) [PMID 29844126]; CIDEB (IntAct/BioGRID) [PMID 32296183]; CLMN (BioGRID) [PMID 33961781]; CTSA (IntAct/BioGRID) [PMID 32707033]; EGLN3 (BioGRID) [PMID 26972000]; ELK1 (HPRD) [PMID 12665513]; EMD (BioGRID) [PMID 34079125]; ESR1 (IntAct/BioGRID) [PMID 31527615]; ESR2 (BioGRID) [PMID 29509190]; GLB1 (IntAct/BioGRID) [PMID 32707033]; GRB2 (IntAct) [PMID 12577067]; H2AC14 (BioGRID) [PMID 35271311]; HADHA (IntAct/BioGRID) [PMID 32707033].
TAOK2 interacts with HADHB (IntAct/BioGRID) [PMID 32707033]; IL17RA (BioGRID) [PMID 33961781]; KCNS3 (IntAct/BioGRID) [PMID 28514442, 33961781]; KLHL12 (IntAct/BioGRID) [PMID 24722188]; KLHL36 (IntAct/BioGRID) [PMID 32707033]; KRAS (BioGRID) [PMID 34079125]; KRTAP6-3 (BioGRID) [PMID 32296183]; LMBR1L (BioGRID) [PMID 31073040]; LTBR (IntAct/BioGRID) [PMID 26186194, 28514442, 33961781]; MAGEA9 (BioGRID) [PMID 33961781]; MAGEA9B (BioGRID) [PMID 33961781]; MAP2K3 (IntAct/BioGRID/HPRD) [PMID 11279118, 25241761]; MAP2K6 (IntAct/BioGRID/HPRD) [PMID 11279118, 25241761]; MAP3K7 (BioGRID) [PMID 16893890]; MAPRE1 (IntAct/BioGRID) [PMID 26496610, 29162697, 34079125, 35271311]; MAPRE3 (IntAct/BioGRID) [PMID 32296183, 34079125]; MCAT (BioGRID) [PMID 33961781]; MEGF10 (IntAct/HPRD) [PMID 12421765, 14681467]; NMUR2 (IntAct/BioGRID) [PMID 28514442, 33961781]; PBXIP1 (BioGRID) [PMID 33961781]; PCDHB16 (IntAct/BioGRID) [PMID 28514442, 33961781]; PDCD10 (IntAct/BioGRID) [PMID 32707033]; PDE2A (BioGRID) [PMID 33087821]; PDE3A (BioGRID) [PMID 33961781]; PIP4K2A (IntAct/BioGRID) [PMID 32707033].
TAOK2 interacts with PIP4K2B (IntAct/BioGRID) [PMID 32707033]; PIP4K2C (IntAct/BioGRID) [PMID 32707033]; PIPSL (BioGRID) [PMID 33961781]; PKM (IntAct) [PMID 24606918]; PLOD1 (IntAct/BioGRID) [PMID 32707033]; RAF1 (BioGRID) [PMID 36244648]; RCHY1 (IntAct/BioGRID) [PMID 24722188]; RYBP (IntAct) [PMID 34316702]; S100A7 (BioGRID) [PMID 35271311]; SEC61B (BioGRID) [PMID 34079125]; SEC62 (BioGRID) [PMID 34079125]; SLC39A8 (IntAct/BioGRID) [PMID 28514442, 33961781]; SQSTM1 (BioGRID) [PMID 30581152]; STK24 (IntAct/BioGRID) [PMID 32707033]; STK25 (IntAct/BioGRID) [PMID 26186194, 28514442, 32707033, 33961781]; STK26 (IntAct/BioGRID) [PMID 32707033]; SYNE3 (BioGRID) [PMID 34079125]; TAOK1 (IntAct/BioGRID) [PMID 32707033]; TAOK3 (IntAct/BioGRID) [PMID 32707033]; TH (IntAct/BioGRID) [PMID 28514442, 33961781]; TNFAIP3 (BioGRID) [PMID 31471107]; TNKS2 (IntAct) [PMID 22153077]; TOP3B (BioGRID) [PMID 35748872]; TUBA1A (BioGRID) [PMID 12639963]; TUBA4A (HPRD) [PMID 12639963].
TAOK2 interacts with TUBB (BioGRID/HPRD) [PMID 12639963]; USF1 (BioGRID) [PMID 30381292]; ZDHHC1 (IntAct/BioGRID) [PMID 28514442, 33961781]; ZRANB1 (BioGRID) [PMID 35944360].